GLI2 (GLI family zinc finger 2)
Homo sapiens, ChEA3 tissue library, osteoblast

Content: genes co-expressed with the factor in samples of this tissue

Co-expressed genes (300):
NCOR2, MEF2D, BRD4, MYADM, EHD2, CYB5R3, TAF4, PRR12, ARID1A, RTL8C, B3GNT8, ATP1B1, ZYX, ACTN4, RUSC1, PLCB3, GOLGA2, ZNF362, ARHGAP23, BCL9L, MICAL1, PIP5K1C, SYVN1, DLX2, PDLIM7,
NUMBL, FRS3, TMEM256-PLSCR3, ATN1, MLXIP, CCDC9, MRTFA, TOM1L2, SORBS3, MARVELD1, DLGAP4, ARHGEF17, TEAD3, TCF7L1, RHOB, FOXC2, RARA, PLEKHG2, SAMD14, ZNF865, FHIP2B, DUSP8P5, DOT1L, LASP1, POLRMTP1,
SCARF2, LIMS2, CDC42BPB, FAM222B, MIDN, IKZF4, SYDE1, WIZ, PTGES3L-AARSD1, PPDPF, SRF, GADD45B, SLFNL1, DUSP7, ARL8A, TBC1D25, GGN, RTL8B, TNS1, SKI, PACS1, MYO9B, MED15, GAPDHP69, SEPTIN8,
STK40, KIF7, PTGER3, NEK3, SEC14L1, COG7, ZBTB45, CUEDC1, FARP1, REXO1, SIAH2, ERBB2, FUBP3, ZFAND3, SRRM1, RERE, MGRN1, BCAR1, AC004985.12, RP11-1166P10.1, EVI5L, FBXL12, SEPTIN5, ARHGEF7, MSANTD2,
PPAN-P2RY11, CES1, PPP1R14A, ARHGEF40, LRCH4, SETD1B, AC002985.3, INPP5A, NOM1, POM121C, TENT4A, RP11-677N16.1, HSPB1, PITPNM2, ANKRD11, MAML1, MBD1, SP2, MBD6, GLYR1, LIX1L, DVL3, PPIL2, RP11-12M9.4, PLPPR2,
RP11-460E7.8, FILIP1L, TGFB1I1, PCGF2, BICRA, DRD4, ATP2A2, ZNF575, ACTBP8, PHF12, GNA11, DUSP5P1, EHBP1L1, AHDC1, PCDH7, GPR173, TNRC6A, RPL23AP12, SLC25A20P1, ARHGAP1, PHF2, PDE4A, CAMTA2, TUBB2BP1, GAPDHP38,
SLC9D1, CTC-360G5.8, TSC22D2, POM121, RAI1, RP11-691N7.6, CREB3L2, N4BP1, SAMD11, ACTG1P15, ACTG1P12, RP11-347C12.1, GALNT2, SEC16A, LMOD1, PRAG1, LYL1, WWC3, ACTBP2, KLF2, RP11-216N21.1, HDAC7, RPS3AP50, RP11-259P15.3, FLT1,
PTPRA, SERTAD3, MOB3A, IL17RE, MAPK7, FOXL1, MAP7D1, TLL1, FAM120B, VAV2, BCL9, CCDC107, FKRP, TRAPPC14, RP11-81H14.3, RP11-96L14.7, CARM1, BIRC2, SLC45A1, SCAF4, EFS, TMEM184B, CUX1, RPL5P5, EFEMP2,
FBRS, EIF4G1, ZNF764, ARHGEF10, AC022182.2, PLOD3, ITGB1P1, PARP4P2, CRABP2, PHLDB1, PRKCD, OS9, YTHDF1, RP11-359E7.3, ARHGAP17, RUSF1, SPEN, CNTD1, CCNK, CKAP4, NXPH3, ACTBP1, RPS4XP22, PGGHG, P3H2,
GYPE, PIAS3, TGFB1, C11orf24, FKBP10, PHKA2, PEAR1, PXDN, ITGA4, MAP3K6, LRFN4, RPL4P2, PLA2G12AP1, VSTM5, COL1A1, PPIAL4A, RP11-339B21.8, TNRC18, BRD1, MINK1, VSIG10L, TYW1, PPP1R13L, PPARD, ZC3H4,
RP11-261C10.7, RP11-435F17.3, FSCN1P1, UBQLN2, NAPRT, EEF1GP1, NPIPB5, SLC44A2, SSH3, IMPDH1, RPSAP1, PPM1J, B3GALT2, EPN2, BMP1, RP11-474G23.1, ACTG1P1, FGD1, ZNF550, SSBP4, BCORL1, CENPT, CIDEB, ZNF384, MAGED1,
SMURF1, AGAP9, JSRP1, ATP13A1, HERPUD2, TESK1, IFFO2, COL18A1, GPATCH8, NACC2, CTC-281F24.5, CH17-12M21.1, EEF1A1P29, TSPYL4, GAPDHP67, USP20, MASP2, WIPF1, AC093838.4, RP11-392P7.1, CLASP1, DAGLA, ANO8, RP11-460N11.2, ACTBP11
